Organism: Homo sapiens
Source: Enrichr library Rummagene signatures
Set type: gene sets mined from supplementary tables of open-access papers
Resource: https://rummagene.com/

Labelled up (231):
AAAS, ABCC1, ABHD12, ACSS1, AFF3, AGPAT3, AHI1, AKAP10, ANAPC7, ANO5, ARID1A, ASB3, ASH1L, ATRIP, ATXN10, BAX, BCL11B, BCL7A, BICRAL, BNIP3L, CACTIN, CARM1, CARMIL1, CCDC134, CCND2,
CCZ1, CCZ1B, CD44, CDC42BPA, CDK14, CDK19, CDK7, CFAP251, CHP1, CLIP2, CLMP, CLSTN3, CNIH2, CNPY3, CNTLN, CNTROB, COG6, CRACD, CREB1, CRIM1, CSE1L, CSRNP2, CWF19L2, CYFIP1, DENND2B,
DGCR8, DHTKD1, DLG1, DNA2, DOT1L, DTL, DYM, ECE1, EFR3A, EIF4E3, EXOC6B, FANCA, FAT1, FBXL18, FBXO7, FGFR1, FKBP5, FLOT2, FOXK2, FRAS1, FTO, GFM2, GNL3, GPR75-ASB3, GRIN2D,
GSTP1, GTF2I, GXYLT1, H2BC13, HEATR5A, HOMER2, IFT122, IGF2BP2, IL1RN, INSR, IP6K2, ITGB4, KAT6A, KAT6B, KCMF1, KCNH8, KCTD8, KIF2A, KMT2C, KRT1, LMBR1, LMF1, LPP, LRRC8A, MAPK1,
MBNL1, MCCC2, MEF2D, MINDY4, MPP3, MTHFD2L, MTOR, MTSS1, MYB, NAB1, NAGPA, NBAS, NEK4, NFATC1, NFATC3, NUP153, NUSAP1, OGA, PAK1, PAPSS1, PCDHA13, PDE3A, PDE4D, PDHX, PGAP3,
PHACTR4, PICALM, PLCL2, PLPP1, PLPP4, PLXNA2, POLA2, PPP1R12A, PPP1R13L, PPP2R5E, PRP4K, PTPRA, PTPRM, PUM1, QTRT2, RAB3IP, RAD54L2, RAN, RBM33, REPS1, RGL3, RGS12, RHOT1, RIMS2, RNF10,
RNF111, RNF121, RPL18A, RPL36, RPL37A, RPL37AP8, RPL39, RPS21, RPS6KB1, RPS8, RPTOR, RRBP1, RSL1D1, SAMD4A, SCLT1, SDAD1, SELL, SEMA6A, SETBP1, SETD3, SETX, SFMBT2, SHPRH, SIM1, SIPA1L1,
SLC39A8, SLC66A2, SLC7A6, SLC9A1, SLCO5A1, SMARCC1, SMARCC2, SNRPN, SNURF, SOX13, SP140, SP140L, SPATA13, SPECC1, SS18, ST6GAL2, STAC, STAU2, STMN3, STT3B, STXBP5, SYMPK, TBC1D14, TBCD, TCF25,
TLE4, TMED8, TNRC6C, TP63, TPGS2, TPRN, TPTE, TPTE2, TRAK2, TRIM2, TROAP, TRPC1, TTC28, TUBGCP3, UBAC2, UBAP2, UNC13B, UNG, USP25, VPS35L, VPS72, WDPCP, WDR1, WDR37, XXYLT1,
ZCCHC14, ZDHHC21, ZDHHC4, ZMYM4, ZNF169, ZNF394

Set: PMC6656767-41598 2019 47189 MOESM1 ESM.xlsx-UP-Unnamed 11
Study: PMC6656767
